Organism: Homo sapiens
Source: Harmonizome dataset GO Cellular Component Annotations 2015
Set type: cellular component

Genes (1):
- JCHAIN (joining chain of multimeric IgA and IgM)

Gene set: igm immunoglobulin complex
A protein complex composed of two identical immunoglobulin heavy chains of the IgM isotype and two identical immunoglobulin light chains, held together by disulfide bonds, and in its circulating form complexed with J chain in polymeric forms. An IgM immunoglobulin complex may be embedded in the plasma membrane or present in the extracellular space, in mucosal areas or other tissues, or circulating in the blood or lymph. (Gene Ontology, GO_0071753)
Link: http://amigo.geneontology.org/amigo/term/GO:0071753
